# gastrointestinal endocrine cell

Organism: Homo sapiens
Source: Harmonizome dataset TISSUES Text-mining Tissue Protein Expression Evidence Scores
Set type: tissue
Association: protein-tissue associations from automated text-mining of biomedical literature
Measurement: association by text-mining

Cells found throughout the lining of the gastrointestinal tract that contain regulatory peptide hormones and/or biogenic amines. The substances are located in secretory granules and act in an endocrine or paracrine manner. Some of these substances are also found in neurons in the gut. There are at least 15 different types of endocrine cells of the gut. Some take up amine precursors and have been called APUD CELLS. However, most endocrine cells of the gut apparently have endodermal rather than neuroectodermal origin, so the relationship with APUD cells is not clear. (BRENDA Tissue and Enzyme Source Ontology, BTO_0001895)

Genes (30):
GAST, SST, MLN, PPY, CCK, PYY, GCG, GHRL, PTPRS, NTS, CHGA, RTN1, NEUROG3, HAP1, GIP, PCBD1, DDN, IAPP, SHPK, GRP, KDM1A, PAX4, TAC1, INS, PTS,
RTN4, RREB1, NEUROD1, SLC18A2, HNF1A
